Compound: GW693542X
Species: Homo sapiens
Database: Probes & Drugs

Targets (4):
- MDN1 (midasin AAA ATPase 1): inhibitor; biochemical pActivity 5.73
- PIK3C3 (phosphatidylinositol 3-kinase catalytic subunit type 3): inhibitor; biochemical pActivity 5.84
- RIOK2 (RIO kinase 2): inhibitor; biochemical pActivity 5.68
- TGFBR1 (transforming growth factor beta receptor 1): inhibitor; biochemical pActivity 5.76; cellular pActivity 5.18
